Organism: Rattus norvegicus
Source: Gene Ontology annotations
Aspect: biological process
Evidence codes: IBA biological aspect of ancestor; IEA electronic annotation; IMP mutant phenotype; ISO sequence orthology; ISS sequence or structural similarity

Genes annotated directly (8):
- Slc25a5 (solute carrier family 25 member 5): involved in, IEA; ISS; IBA; ISO
- Slc25a24 (solute carrier family 25 member 24): involved in, IBA; IEA; ISO
- Slc25a31 (solute carrier family 25 member 31): involved in, IEA
- Slc25a5l1 (solute carrier family 25 member 5 like 1): involved in, IEA; IBA
- Slc25a41 (solute carrier family 25, member 41): involved in, ISS; IBA; ISO
- Slc25a4 (solute carrier family 25 member 4): involved in, IEA; ISS; IBA; ISO
- Adcy10 (adenylate cyclase 10): involved in, IMP PMID:32664470
- Slc25a23 (solute carrier family 25 member 23): involved in, IBA; ISO

GO term: mitochondrial ATP transmembrane transport
The process in which ATP is transported across a mitochondrial membrane, into or out of the mitochondrion.
Identifier: GO:1990544
Parent terms: is a ATP transport; is a purine-containing compound transmembrane transport; is a nucleotide transmembrane transport
